Relations of Homo sapiens C6orf141 in MSigDB transcription factor motif sets, through Pathway Commons

C6orf141 has its expression controlled by FOXO4.